GO term: UDP-N-acetylglucosamine transmembrane transporter activity
Species: Macaca mulatta
Database: Gene Ontology annotations
Description: Enables the transfer of a UDP-N-acetylglucosamine from one side of a membrane to the other. N-acetylglucosamine is a substance composed of N-acetylglucosamine, a common structural unit of oligosaccharides, in glycosidic linkage with uridine diphosphate.
Identifier: GO:0005462
Parent terms: is a pyrimidine nucleotide-sugar transmembrane transporter activity
Aspect: molecular function
Evidence codes: IBA biological aspect of ancestor; IEA electronic annotation

Genes annotated directly (5):
- SLC35B4 (solute carrier family 35 member B4): enables, IBA; IEA
- SLC35D1 (solute carrier family 35 member D1): enables, IBA
- SLC35D2 (solute carrier family 35 member D2): enables, IBA
- SLC35D4 (solute carrier family 35 member D4): enables, IEA
- SLC35G6 (solute carrier family 35 member G6): enables, IEA
